Gene set: HP_SPARSE_EYEBROW
Species: Homo sapiens
Database: MSigDB 2026.2.Hs, Human Phenotype Ontology
Description: Sparse eyebrow. Decreased density/number of eyebrow hairs. [https://orcid.org/0000-0002-5316-1399, PMID:19125427]
Exact source: HP:0045075

Members (177):
AARS1, ALX1, ALX4, ANTXR1, APCDD1, ATAD3A, ATR, B4GALT7, BANF1, BCL11A, BRAF, BRD4, BRF1, CACHD1, CDC42, CDC42BPB, CDH3, CEP120, CHD6, CHST3, CILK1, CLDN1, CNTNAP2, COG6, COL11A1,
CRIPT, CTCF, CWC27, DDX3X, DLX4, DNA2, DOLK, DONSON, DPH1, DPH2, DPH5, DSC3, DSG4, DSP, EBP, EDA, EDAR, EDARADD, ELFN1, FAM111B, FBXO11, FIG4, GAD1, GJA1, GJB2,
GJB6, GNPTAB, GTPBP1, GTPBP2, H3-3A, H4C5, HDAC4, HECW2, HEPHL1, HERC1, HNRNPK, HRURF, IKBKG, IRX5, ITGA3, ITPR3, JARID2, JUP, KANK2, KAT5, KAT6A, KDF1, KDM1A, KDM6A, KIFBP,
KMT2D, KMT5B, KRAS, KRT17, KRT25, KRT6B, KRT71, KRT74, LARP7, LEF1, LGI1, LIPH, LMBRD2, LMNA, LPAR6, LRP1, LSS, LTV1, LZTR1, MAB21L1, MAN1B1, MAP2K1, MAP2K2, MAPKAPK5, MARK2,
MARS1, MBTPS2, MED12, MED12L, MED16, MED25, MEGF8, MEIS2, MESD, MTX2, NAA10, NECTIN1, NF1, NFIB, NSD1, NUP188, ODC1, PAN2, PIGK, PIGL, PLXNA1, POGZ, POLR3A, PPP1CB, PPP2R3C,
PQBP1, PUM1, PURA, RAF1, RAP1B, RECQL4, REL, RHOBTB2, RIN2, RMRP, RNF113A, RNU12, RNU2-2, RNU4ATAC, RPL21, RPS28, SAT1, SIAH1, SMARCA2, SMS, SNRPE, SON, SOS1, SOS2, SPINK5,
SPOP, SPRED2, ST14, STAG2, SUPT7L, TBCD, TBX3, TCF4, THUMPD1, TM2D3, TMEM147, TP63, TRPS1, TSHZ3, TWIST2, UBE3B, USB1, VAC14, WDR26, WDR35, WLS, WNT10A, WNT10B, XPO1, YWHAZ,
YY1, ZMPSTE24
